# HAND1 (heart and neural crest derivatives expressed 1)

Organism: Homo sapiens
Source: DoRothEA, low-confidence levels D and E
Confidence scale: A (highest, curated) to E (lowest, predicted from motifs or co-expression)

Confidence E, positive mode of regulation (88):
- PACSIN3 (protein kinase C and casein kinase substrate in neurons 3)
- BPIFA3 (BPI fold containing family A member 3)
- CHRM2 (cholinergic receptor muscarinic 2)
- WT1 (WT1 transcription factor)
- KRTAP8-1 (keratin associated protein 8-1)
- SLC8A2 (solute carrier family 8 member A2)
- NTSR1 (neurotensin receptor 1)
- SOX11 (SRY-box transcription factor 11)
- NNAT (neuronatin)
- SPACA7 (sperm acrosome associated 7)
- SPRR2F (small proline rich protein 2F)
- MBL2 (mannose binding lectin 2)
- HOXD13 (homeobox D13)
- IQCF3 (IQ motif containing F3)
- CARTPT (CART prepropeptide)
- PLPPR5 (phospholipid phosphatase related 5)
- LRRC10 (leucine rich repeat containing 10)
- KRTAP1-1 (keratin associated protein 1-1)
- CYLC1 (cylicin 1)
- KRTAP4-6 (keratin associated protein 4-6)
- ACTG2 (actin gamma 2, smooth muscle)
- AWAT2 (acyl-CoA wax alcohol acyltransferase 2)
- GNAO1 (G protein subunit alpha o1)
- SPACA1 (sperm acrosome associated 1)
- MAB21L2 (mab-21 like 2)
- DPYSL5 (dihydropyrimidinase like 5)
- SIX6 (SIX homeobox 6)
- SERTM2 (serine rich and transmembrane domain containing 2)
- KRTAP4-8 (keratin associated protein 4-8)
- KRTAP4-12 (keratin associated protein 4-12)
- CRH (corticotropin releasing hormone)
- IRX4 (iroquois homeobox 4)
- CACNG2 (calcium voltage-gated channel auxiliary subunit gamma 2)
- ADAM30 (ADAM metallopeptidase domain 30)
- CLEC2A (C-type lectin domain family 2 member A)
- SPZ1 (spermatogenic leucine zipper 1)
- ADRB3 (adrenoceptor beta 3)
- NKX2-3 (NK2 homeobox 3)
- PDHA2 (pyruvate dehydrogenase E1 subunit alpha 2)
- LMO1 (LIM domain only 1)
- MARCHF11 (membrane associated ring-CH-type finger 11)
- SEMG1 (semenogelin 1)
- SHISAL1 (shisa like 1)
- RSPH6A (radial spoke head 6 homolog A)
- SCGB1D2 (secretoglobin family 1D member 2)
- SEMG2 (semenogelin 2)
- DPP6 (dipeptidyl peptidase like 6)
- TMEM35A (transmembrane protein 35A)
- ISX (intestine specific homeobox)
- KRTAP1-3 (keratin associated protein 1-3)
- ODAM (odontogenic, ameloblast associated)
- PTH (parathyroid hormone)
- POU3F4 (POU class 3 homeobox 4)
- HSPB3 (heat shock protein family B (small) member 3)
- UNCX (UNC homeobox)
- ASB15 (ankyrin repeat and SOCS box containing 15)
- KRT33A (keratin 33A)
- KRTAP4-9 (keratin associated protein 4-9)
- SLC2A4 (solute carrier family 2 member 4)
- OTX2 (orthodenticle homeobox 2)
- TRIM15 (tripartite motif containing 15)
- PPP1R2C (PPP1R2 family member C)
- ACTL9 (actin like 9)
- CDK5R2 (cyclin dependent kinase 5 regulatory subunit 2)
- HAND2 (heart and neural crest derivatives expressed 2)
- CDON (cell adhesion associated, oncogene regulated)
- GARIN5B (golgi associated RAB2 interactor family member 5B)
- SPATA31D1 (SPATA31 subfamily D member 1)
- DMRT1 (doublesex and mab-3 related transcription factor 1)
- FYB2 (FYN binding protein 2)
- ADAD1 (adenosine deaminase domain containing 1)
- SMPX (small muscle protein X-linked)
- HSPB6 (heat shock protein family B (small) member 6)
- SOHLH1 (spermatogenesis and oogenesis specific basic helix-loop-helix 1)
- SPRR2B (small proline rich protein 2B)
- CSN3 (casein kappa)
- SPMIP9 (sperm microtubule inner protein 9)
- HOXC11 (homeobox C11)
- DES (desmin)
- ZPBP2 (zona pellucida binding protein 2)
- TMIGD1 (transmembrane and immunoglobulin domain containing 1)
- GARIN3 (golgi associated RAB2 interactor family member 3)
- TMCO5A (transmembrane and coiled-coil domains 5A)
- BPIFA1 (BPI fold containing family A member 1)
- PSD (pleckstrin and Sec7 domain containing)
- MORN5 (MORN repeat containing 5)
- CLC (Charcot-Leyden crystal galectin)
- CYLC2 (cylicin 2)
